Organism: Mus musculus
Source: Rat Genome Database disease ontology annotations
Evidence codes: IAGP association of genotype and phenotype; ISO sequence orthology

Genes annotated directly (2):
- Ambn (ameloblastin): IAGP from MouseDO; ISO from OMIM; ISO from ClinVar PMID:25741868
- Exoc2 (exocyst complex component 2): ISO from ClinVar PMID:25741868

Disease: amelogenesis imperfecta type 1F
An amelogenesis imperfecta that has material basis in homozygous mutation in the ameloblastin gene (AMBN) on chromosome 4q13.
Identifier: DOID:0110065
Synonyms: AI1F; AMBN-RELATED CONDITION; amelogenesis imperfecta, hypoplastic type 1F; amelogenesis imperfecta, hypoplastic type IF; amelogenesis imperfecta type IF
Parent terms: is a autosomal recessive disease; is a amelogenesis imperfecta
